Organism: Homo sapiens
Source: Orphanet rare diseases and associated genes

Associated genes (2):
- ALX4 (ALX homeobox 4): major susceptibility factor, PMID:22829454
- TWIST1 (twist family bHLH transcription factor 1): disease-causing germline mutation(s), PMID:17343269

Disease: Non-syndromic sagittal craniosynostosis
A form of nonsyndromic craniosynostosis characterized by premature fusion of the sagittal suture.
Identifier: ORPHA:35093
Parent terms: is a Non-syndromic unisutural craniosynostosis; is a Craniostenosis with strabismus
